# anaphase-promoting complex binding (GO:0010997)

Organism: Homo sapiens
Source: miEAA, GO Annotations indirect mature

microRNAs (403):
hsa-miR-4763-3p, hsa-miR-20a-5p, hsa-miR-492, hsa-miR-4505, hsa-miR-155-3p, hsa-miR-302a-3p, hsa-miR-301a-3p, hsa-miR-4693-3p, hsa-miR-5189-3p, hsa-miR-4795-5p, hsa-miR-6838-5p, hsa-miR-149-5p, hsa-miR-5010-5p, hsa-miR-6797-5p, hsa-miR-942-3p, hsa-miR-4710, hsa-miR-6855-5p, hsa-miR-449b-5p, hsa-miR-324-5p, hsa-miR-370-5p, hsa-miR-4313, hsa-miR-5698, hsa-miR-3619-5p, hsa-miR-3691-5p, hsa-miR-548p,
hsa-miR-4525, hsa-miR-425-5p, hsa-miR-4689, hsa-miR-650, hsa-miR-3616-3p, hsa-miR-200a-3p, hsa-miR-3681-5p, hsa-miR-3713, hsa-miR-593-5p, hsa-miR-26a-5p, hsa-miR-23a-3p, hsa-miR-6785-5p, hsa-miR-4793-5p, hsa-miR-3155b, hsa-miR-1233-5p, hsa-miR-497-5p, hsa-miR-6826-5p, hsa-miR-106b-3p, hsa-miR-4760-3p, hsa-miR-5196-3p, hsa-miR-571, hsa-miR-5186, hsa-miR-21-5p, hsa-miR-519c-3p, hsa-miR-6127,
hsa-miR-26b-5p, hsa-miR-4537, hsa-miR-92b-3p, hsa-miR-4328, hsa-miR-6849-5p, hsa-miR-219a-1-3p, hsa-miR-6827-5p, hsa-miR-324-3p, hsa-miR-3120-3p, hsa-miR-377-5p, hsa-miR-4524a-3p, hsa-miR-6808-5p, hsa-miR-181b-5p, hsa-miR-25-3p, hsa-miR-216b-3p, hsa-miR-23b-5p, hsa-miR-3202, hsa-miR-518c-3p, hsa-miR-5694, hsa-miR-4430, hsa-miR-769-3p, hsa-miR-193b-3p, hsa-miR-181a-5p, hsa-miR-4660, hsa-miR-92a-2-5p,
hsa-miR-494-5p, hsa-miR-92a-1-5p, hsa-miR-3150b-3p, hsa-miR-5787, hsa-miR-6748-5p, hsa-miR-3658, hsa-miR-519a-3p, hsa-miR-3155a, hsa-miR-548d-3p, hsa-miR-371b-3p, hsa-miR-93-3p, hsa-miR-4779, hsa-miR-6735-5p, hsa-miR-877-5p, hsa-miR-3913-5p, hsa-miR-205-5p, hsa-miR-106a-5p, hsa-let-7e-5p, hsa-miR-320a-3p, hsa-miR-1193, hsa-miR-486-5p, hsa-miR-3064-5p, hsa-miR-6878-5p, hsa-miR-376a-5p, hsa-miR-543,
hsa-miR-4639-5p, hsa-miR-383-3p, hsa-miR-2467-3p, hsa-miR-6837-5p, hsa-miR-10b-3p, hsa-miR-18a-5p, hsa-miR-29a-5p, hsa-miR-6788-5p, hsa-miR-4728-5p, hsa-miR-6133, hsa-miR-6510-5p, hsa-miR-34a-5p, hsa-miR-941, hsa-miR-4791, hsa-miR-4272, hsa-miR-4510, hsa-miR-4483, hsa-miR-106a-3p, hsa-miR-5047, hsa-miR-3689c, hsa-miR-655-5p, hsa-miR-4632-5p, hsa-miR-6074, hsa-miR-15b-5p, hsa-miR-200c-3p,
hsa-miR-4667-5p, hsa-miR-7157-5p, hsa-miR-1275, hsa-miR-23b-3p, hsa-miR-26a-2-3p, hsa-miR-7843-5p, hsa-miR-545-3p, hsa-miR-6086, hsa-miR-200c-5p, hsa-miR-1250-3p, hsa-miR-100-5p, hsa-miR-1321, hsa-miR-637, hsa-miR-4741, hsa-miR-744-5p, hsa-miR-3671, hsa-miR-107, hsa-miR-30b-3p, hsa-miR-490-3p, hsa-miR-130a-3p, hsa-miR-625-5p, hsa-miR-8485, hsa-miR-432-3p, hsa-miR-25-5p, hsa-miR-603,
hsa-miR-6130, hsa-miR-130a-5p, hsa-miR-3652, hsa-miR-6819-5p, hsa-miR-1287-5p, hsa-miR-548z, hsa-miR-4700-5p, hsa-miR-152-3p, hsa-miR-7155-5p, hsa-miR-4756-3p, hsa-miR-216a-5p, hsa-miR-6853-5p, hsa-miR-7853-5p, hsa-miR-192-5p, hsa-miR-548ac, hsa-miR-541-3p, hsa-miR-6823-5p, hsa-let-7c-5p, hsa-miR-584-3p, hsa-miR-7977, hsa-miR-4739, hsa-miR-652-5p, hsa-miR-93-5p, hsa-miR-148b-3p, hsa-miR-2355-5p,
hsa-miR-411-5p, hsa-miR-654-5p, hsa-miR-6129, hsa-miR-1273h-5p, hsa-miR-382-5p, hsa-miR-6720-5p, hsa-miR-6832-5p, hsa-miR-4668-5p, hsa-miR-20b-5p, hsa-miR-3190-3p, hsa-miR-377-3p, hsa-miR-130b-3p, hsa-miR-6756-5p, hsa-miR-744-3p, hsa-miR-6879-5p, hsa-miR-32-3p, hsa-miR-4279, hsa-miR-10b-5p, hsa-miR-548e-5p, hsa-miR-3613-3p, hsa-miR-766-3p, hsa-miR-7704, hsa-miR-188-5p, hsa-miR-6731-5p, hsa-miR-34c-5p,
hsa-miR-3149, hsa-miR-200a-5p, hsa-miR-1301-3p, hsa-miR-940, hsa-miR-8063, hsa-miR-524-5p, hsa-let-7b-5p, hsa-miR-7856-5p, hsa-miR-181c-5p, hsa-miR-182-5p, hsa-miR-19a-3p, hsa-miR-607, hsa-miR-6766-5p, hsa-miR-6858-5p, hsa-miR-519d-5p, hsa-miR-7106-5p, hsa-miR-6511a-5p, hsa-miR-5572, hsa-miR-4503, hsa-miR-1910-3p, hsa-miR-17-3p, hsa-miR-296-3p, hsa-miR-6778-5p, hsa-miR-423-5p, hsa-miR-7855-5p,
hsa-miR-3689b-3p, hsa-miR-8089, hsa-miR-6504-5p, hsa-miR-3612, hsa-miR-222-3p, hsa-miR-762, hsa-miR-4497, hsa-miR-296-5p, hsa-miR-6745, hsa-miR-4259, hsa-miR-1293, hsa-miR-4436b-3p, hsa-miR-190b-5p, hsa-miR-8085, hsa-miR-874-3p, hsa-miR-4698, hsa-miR-4784, hsa-miR-3201, hsa-miR-373-5p, hsa-miR-183-5p, hsa-miR-4533, hsa-miR-21-3p, hsa-miR-4797-5p, hsa-miR-6728-5p, hsa-miR-3174,
hsa-miR-1303, hsa-miR-4422, hsa-miR-1207-5p, hsa-miR-3689a-3p, hsa-miR-6769b-5p, hsa-miR-4425, hsa-miR-3686, hsa-miR-151a-3p, hsa-miR-4692, hsa-miR-8073, hsa-miR-494-3p, hsa-miR-106b-5p, hsa-miR-6849-3p, hsa-miR-3620-5p, hsa-miR-34a-3p, hsa-miR-32-5p, hsa-miR-20a-3p, hsa-miR-15a-5p, hsa-miR-1322, hsa-miR-1249-5p, hsa-miR-6737-5p, hsa-miR-1976, hsa-miR-4656, hsa-miR-4492, hsa-miR-4675,
hsa-miR-6814-5p, hsa-miR-29b-3p, hsa-miR-6516-5p, hsa-miR-218-5p, hsa-miR-761, hsa-miR-4277, hsa-miR-371b-5p, hsa-miR-4443, hsa-miR-7851-3p, hsa-miR-193a-3p, hsa-miR-450b-3p, hsa-miR-4756-5p, hsa-miR-7111-5p, hsa-miR-16-5p, hsa-miR-6512-3p, hsa-miR-141-3p, hsa-miR-30a-5p, hsa-miR-153-3p, hsa-miR-30c-1-3p, hsa-miR-17-5p, hsa-miR-23a-5p, hsa-miR-889-5p, hsa-miR-874-5p, hsa-miR-503-5p, hsa-miR-519d-3p,
hsa-miR-22-3p, hsa-miR-26a-1-3p, hsa-miR-605-3p, hsa-miR-142-5p, hsa-miR-3678-3p, hsa-miR-6799-5p, hsa-miR-6512-5p, hsa-miR-4310, hsa-miR-3665, hsa-miR-6515-5p, hsa-miR-1825, hsa-miR-483-5p, hsa-miR-6812-5p, hsa-miR-6513-5p, hsa-miR-4653-3p, hsa-miR-301b-3p, hsa-miR-3170, hsa-miR-30d-5p, hsa-miR-215-5p, hsa-miR-7848-3p, hsa-miR-128-3p, hsa-miR-615-3p, hsa-miR-3925-3p, hsa-miR-1273h-3p, hsa-miR-210-3p,
hsa-miR-449a, hsa-miR-2276-3p, hsa-miR-1587, hsa-miR-6883-5p, hsa-miR-221-3p, hsa-miR-4711-5p, hsa-miR-301a-5p, hsa-miR-582-5p, hsa-miR-195-5p, hsa-miR-429, hsa-miR-4514, hsa-miR-548as-3p, hsa-miR-144-3p, hsa-miR-6829-5p, hsa-miR-19b-3p, hsa-miR-30b-5p, hsa-miR-4477a, hsa-miR-1298-3p, hsa-miR-548bb-3p, hsa-miR-1224-3p, hsa-miR-29a-3p, hsa-miR-4468, hsa-miR-887-5p, hsa-miR-363-5p, hsa-miR-98-5p,
hsa-miR-6742-5p, hsa-miR-6769a-5p, hsa-miR-4768-3p, hsa-miR-657, hsa-miR-101-3p, hsa-miR-4685-5p, hsa-miR-5089-5p, hsa-miR-548h-3p, hsa-miR-4498, hsa-miR-6893-5p, hsa-miR-658, hsa-miR-450a-1-3p, hsa-miR-505-5p, hsa-miR-214-3p, hsa-miR-6870-5p, hsa-miR-616-5p, hsa-miR-3192-5p, hsa-miR-509-3-5p, hsa-miR-6792-5p, hsa-miR-6842-3p, hsa-miR-217-5p, hsa-miR-484, hsa-miR-6762-3p, hsa-miR-30c-5p, hsa-miR-30e-5p,
hsa-miR-1827, hsa-miR-424-5p, hsa-miR-5692a, hsa-miR-638, hsa-miR-149-3p, hsa-miR-155-5p, hsa-miR-5001-5p, hsa-miR-3144-3p, hsa-miR-718, hsa-miR-4723-5p, hsa-miR-122-5p, hsa-miR-92a-3p, hsa-miR-548av-3p, hsa-miR-30c-2-3p, hsa-miR-3122, hsa-miR-4665-5p, hsa-miR-3714, hsa-miR-6779-5p, hsa-miR-105-5p, hsa-miR-520d-5p, hsa-miR-615-5p, hsa-miR-10a-5p, hsa-miR-29c-3p, hsa-miR-885-3p, hsa-miR-6780a-5p,
hsa-miR-29b-2-5p, hsa-miR-4708-3p, hsa-miR-103a-3p
